Organism: Homo sapiens
Source: miEAA, GO Annotations indirect mature

microRNAs (22):
- hsa-miR-130b-5p
- hsa-miR-21-5p
- hsa-miR-4753-3p
- hsa-miR-412-3p
- hsa-miR-3124-3p
- hsa-miR-890
- hsa-miR-942-5p
- hsa-miR-6837-3p
- hsa-miR-215-5p
- hsa-miR-4639-3p
- hsa-miR-548p
- hsa-miR-6809-3p
- hsa-miR-6083
- hsa-miR-6794-3p
- hsa-miR-375-3p
- hsa-miR-6754-3p
- hsa-miR-548z
- hsa-miR-192-5p
- hsa-miR-548h-3p
- hsa-miR-548bb-3p
- hsa-miR-548d-3p
- hsa-miR-548ac

microRNA set: galactosylgalactosylglucosylceramide beta-D-acetylgalactosaminyltransferase activity (GO:0047273)
